Organism: Homo sapiens
Source: singleCellBase
Tissue: Prostate

Markers, PMID 31317052 (2):
- KRT6A (keratin 6A)
- SERPINB13 (serpin family B member 13)

Cell type: Progenitor cells, Prostate
Subtypes: KRT6A progenitor
Papers: Single-cell RNA-Seq analysis identifies a putative epithelial stem cell population in Human primary prostate cells in monolayer and organoid culture conditions
